Organism: Mus musculus
Source: CellMarker 2.0
Tissue: Intestinal crypt
Condition: Intestinal tumour

Marker genes (4):
- Atp1b1 (ATPase, Na+/K+ transporting, beta 1 polypeptide): experiment (PMID 32322056)
- E-cadherin: experiment (PMID 32322056)
- Epcam (epithelial cell adhesion molecule): experiment (PMID 32322056)
- Krt8 (keratin 8): experiment (PMID 32322056)

Cell type: Epithelial cell, Intestinal crypt, Intestinal tumour
Cell Ontology: CL:0000066
Papers: Paracrine orchestration of intestinal tumorigenesis by a mesenchymal niche. Nature 2020 (PMID 32322056)
